# epithelium of ejaculatory duct

Organism: Mus musculus
Source: Alliance of Genome Resources curated wild-type expression
Aspect: anatomical structure

Genes expressed here (57):
- Rspo4 (R-spondin 4): (TS28, RNA in situ)
- Krt20 (keratin 20): (TS25, RNA in situ) PMID:21905163; (TS25, RNA in situ)
- Snai3 (snail family zinc finger 3): (TS25, RNA in situ); (TS25, RNA in situ) PMID:21905163
- Dnmt3a (DNA methyltransferase 3A): (TS24, RNA in situ); (TS28, RNA in situ); 6 more
- Wnt3a (WNT family member 3A): (TS28, RNA in situ); (TS25, RNA in situ)
- Itga6 (integrin alpha 6): (TS25, RNA in situ) PMID:21905163; (TS25, RNA in situ)
- Apobec3 (apolipoprotein B mRNA editing enzyme, catalytic polypeptide 3): (TS28, RNA in situ) PMID:23920106; (TS25, RNA in situ) PMID:23920106
- Mlh1 (mutL homolog 1): (TS25, RNA in situ) PMID:23920106; (TS28, RNA in situ) PMID:23920106
- Tmprss2 (transmembrane protease, serine 2): (TS25, RNA in situ); (TS25, RNA in situ) PMID:21905163
- Dnmt3b (DNA methyltransferase 3B): (TS24, RNA in situ); (TS28, RNA in situ) PMID:23920106; 3 more
- Ung (uracil DNA glycosylase): (TS25, RNA in situ) PMID:23920106
- Apobec2 (apolipoprotein B mRNA editing enzyme, catalytic polypeptide 2): (TS25, RNA in situ) PMID:23920106; (TS28, RNA in situ) PMID:23920106
- Smug1 (single-strand selective monofunctional uracil DNA glycosylase): (TS25, RNA in situ) PMID:23920106; (TS28, RNA in situ) PMID:23920106
- Wnt4 (WNT family member 4): (TS25, RNA in situ); (TS28, RNA in situ)
- Itga3 (integrin alpha 3): (TS25, RNA in situ) PMID:21905163; (TS25, RNA in situ)
- Tet1 (tet methylcytosine dioxygenase 1): (TS25, RNA in situ) PMID:23920106; (TS28, RNA in situ) PMID:23920106
- Wnt6 (WNT family member 6): (TS25, RNA in situ); (TS28, RNA in situ)
- Pelo (pelota mRNA surveillance and ribosome rescue factor): (TS25, RNA in situ) PMID:21905163; (TS25, RNA in situ)
- Axin2 (axin 2): (TS25, RNA in situ)
- Tet3 (tet methylcytosine dioxygenase 3): (TS25, RNA in situ) PMID:23920106; (TS28, RNA in situ) PMID:23920106
- Upk3a (uroplakin 3A): (TS25, RNA in situ); (TS25, RNA in situ) PMID:21905163
- Rnf187 (ring finger protein 187): (TS25, RNA in situ); (TS25, RNA in situ) PMID:21905163
- Baz2a (bromodomain adjacent to zinc finger domain, 2A): (TS25, RNA in situ) PMID:21905163; (TS25, RNA in situ)
- Lrp6 (low density lipoprotein receptor-related protein 6): (TS25, RNA in situ) PMID:21905163
- Esrrg (estrogen-related receptor gamma): (TS25, RNA in situ); (TS25, RNA in situ) PMID:21905163
- Lrp5 (low density lipoprotein receptor-related protein 5): (TS28, RNA in situ); (TS25, RNA in situ) PMID:21905163; 1 more
- Pms2 (PMS1 homolog2, mismatch repair system component): (TS25, RNA in situ) PMID:23920106; (TS28, RNA in situ) PMID:23920106
- Wnt10a (WNT family member 10A): (TS25, RNA in situ)
- Ctnnb1 (catenin beta 1): (TS25, immunohistochemistry) PMID:21936019
- Mbd2 (methyl-CpG binding domain protein 2): (TS24, RNA in situ); (TS25, RNA in situ); 3 more
- Rspo1 (R-spondin 1): (TS28, RNA in situ)
- Chd2 (chromodomain helicase DNA binding protein 2): (TS28, RNA in situ) PMID:23920106; (TS25, RNA in situ) PMID:23920106
- Cdh1 (cadherin 1): (TS25, immunohistochemistry) PMID:21936019; (TS25, RNA in situ); 3 more
- Msh2 (mutS homolog 2): (TS25, RNA in situ) PMID:23920106; (TS28, RNA in situ) PMID:23920106
- Kremen1 (kringle containing transmembrane protein 1): (TS25, RNA in situ) PMID:21905163; (TS25, RNA in situ)
- Kdm1a (lysine (K)-specific demethylase 1A): (TS26, RNA in situ); (TS28, RNA in situ); 4 more
- Rac1 (Rac family small GTPase 1): (TS25, RNA in situ) PMID:21905163; (TS25, RNA in situ)
- Aicda (activation-induced cytidine deaminase): (TS25, RNA in situ) PMID:23920106; (TS28, RNA in situ) PMID:23920106
- Tdg (thymine DNA glycosylase): (TS28, RNA in situ) PMID:23920106; (TS25, RNA in situ) PMID:23920106
- Bmp2 (bone morphogenetic protein 2): (TS25, RNA in situ) PMID:21905163; (TS25, RNA in situ)
- Dnmt1 (DNA methyltransferase 1): (TS24, RNA in situ); (TS28, RNA in situ); 5 more
- Sema3c (sema domain, immunoglobulin domain (Ig), short basic domain, secreted, (semaphorin) 3C): (TS25, RNA in situ) PMID:21905163
- Wdr77 (WD repeat domain 77): (TS25, RNA in situ); (TS25, RNA in situ) PMID:21905163
- Grhl2 (grainyhead like transcription factor 2): (TS25, RNA in situ); (TS25, RNA in situ) PMID:21905163
- Fgf9 (fibroblast growth factor 9): (TS25, RNA in situ) PMID:21905163; (TS25, RNA in situ)
- Cd24a (CD24a antigen): (TS25, RNA in situ) PMID:21905163; (TS25, RNA in situ); 1 more
- Mbd4 (methyl-CpG binding domain protein 4): (TS28, RNA in situ) PMID:23920106; (TS25, RNA in situ) PMID:23920106
- Ilf3 (interleukin enhancer binding factor 3): (TS25, RNA in situ); (TS25, RNA in situ) PMID:21905163
- Eaf2 (ELL associated factor 2): (TS25, RNA in situ) PMID:21905163; (TS25, RNA in situ)
- Mif (macrophage migration inhibitory factor (glycosylation-inhibiting factor)): (TS25, RNA in situ); (TS25, RNA in situ) PMID:21905163
- Tet2 (tet methylcytosine dioxygenase 2): (TS28, RNA in situ) PMID:23920106; (TS25, RNA in situ) PMID:23920106
- Sprr1a (small proline-rich protein 1A): (TS25, RNA in situ) PMID:21905163; (TS25, RNA in situ); 1 more
- Krt7 (keratin 7): (TS25, RNA in situ); (TS25, RNA in situ) PMID:21905163
- Wnt7b (WNT family member 7B): (TS28, RNA in situ); (TS25, RNA in situ)
- Krt14 (keratin 14): (TS25, RNA in situ); (TS25, RNA in situ) PMID:21905163
- Ptk2 (PTK2 protein tyrosine kinase 2): (TS25, RNA in situ); (TS25, RNA in situ) PMID:21905163
- Upk1b (uroplakin 1B): (TS25, RNA in situ); (TS25, RNA in situ) PMID:21905163

Identifier: EMAPA:29786
Parent terms: is a male lower urogenital tract epithelium; part of ejaculatory duct
